GO term: negative regulation of female gonad development
Species: Sus scrofa
Database: Gene Ontology annotations
Description: Any process that stops, prevents, or reduces the frequency, rate or extent of female gonad development.
Identifier: GO:2000195
Synonyms: negative regulation of ovarian development; negative regulation of ovary development
Parent terms: is a negative regulation of gonad development; is a regulation of female gonad development
Regulates: negatively regulates female gonad development
Child terms with annotated genes: negative regulation of progesterone secretion (1)
Aspect: biological process
Evidence codes: IEA electronic annotation; ISS sequence or structural similarity

Genes annotated directly (3):
- NR5A1 (nuclear receptor subfamily 5 group A member 1): involved in, IEA
- WT1 (WT1 transcription factor): involved in, ISS
- ZFPM2 (zinc finger protein, FOG family member 2): involved in, IEA

Further genes annotated to more specific terms (1):
TP53
